# MEI1

Organism: Homo sapiens
Source: miEAA, miRTarBase mature

microRNAs (20):
- hsa-miR-6818-3p
- hsa-miR-4768-5p
- hsa-miR-378g
- hsa-miR-6833-3p
- hsa-miR-3925-3p
- hsa-miR-4486
- hsa-miR-6758-3p
- hsa-miR-7110-3p
- hsa-miR-766-3p
- hsa-miR-6860
- hsa-miR-612
- hsa-miR-4314
- hsa-miR-3187-5p
- hsa-miR-6817-3p
- hsa-miR-2861
- hsa-miR-4436b-5p
- hsa-miR-5189-5p
- hsa-miR-1285-3p
- hsa-miR-6845-3p
- hsa-miR-6873-3p
